# negative regulation of insulin-like growth factor receptor signaling pathway

Organism: Drosophila melanogaster
Source: Gene Ontology annotations
Aspect: biological process
Evidence codes: IMP mutant phenotype

Any process that stops, prevents, or reduces the frequency, rate or extent of insulin-like growth factor receptor signaling.

Genes annotated directly (1):
- p53 (p53): involved in, IMP PMID:17686972

Identifier: GO:0043569
Synonyms: down regulation of insulin-like growth factor receptor signaling pathway; down-regulation of insulin-like growth factor receptor signaling pathway; downregulation of insulin-like growth factor receptor signaling pathway; negative regulation of IGF receptor signaling pathway; negative regulation of IGF receptor signalling pathway; negative regulation of insulin-like growth factor receptor signalling pathway
Parent terms: is a negative regulation of signal transduction; is a regulation of insulin-like growth factor receptor signaling pathway
Regulates: negatively regulates insulin-like growth factor receptor signaling pathway
